GO term: phosphoribosylformylglycinamidine synthase activity
Species: Danio rerio
Database: Gene Ontology annotations
Description: Catalysis of the reaction: N(2)-formyl-N(1)-(5-phospho-D-ribosyl)glycinamide + L-glutamine + ATP + H2O = 2-(formamido)-N(1)-(5-phospho-D-ribosyl)acetamidine + L-glutamate + ADP + 2 H+ + phosphate.
Identifier: GO:0004642
Parent terms: is a carbon-nitrogen ligase activity, with glutamine as amido-N-donor
Aspect: molecular function
Evidence codes: IBA biological aspect of ancestor; IEA electronic annotation

Genes annotated directly (1):
- pfas (phosphoribosylformylglycinamidine synthase): enables, IEA; IBA
